# xanthine transmembrane transporter activity

Organism: Arabidopsis thaliana
Source: Gene Ontology annotations
Aspect: molecular function
Evidence codes: IDA direct assay

Enables the transfer of xanthine from one side of a membrane to the other. Xanthine (2,6-dihydroxypurine) is a purine formed in the metabolic breakdown of guanine, but is not present in nucleic acids.

Genes annotated directly (1):
- UPS5 (ureide permease 5): enables, IDA PMID:16738859

Identifier: GO:0042907
Parent terms: is a purine nucleobase transmembrane transporter activity
